# mitochondrial polycistronic RNA processing

Organism: Arabidopsis thaliana
Source: Gene Ontology annotations
Aspect: biological process
Evidence codes: IBA biological aspect of ancestor; IMP mutant phenotype

The conversion of polycistronic RNA transcribed from a mitochondrial genome into mono- or bi-cistronic RNAs.

Genes annotated directly (1):
- AT3G27550 (RNA-binding CRS1 / YhbY (CRM) domain protein): involved in, IMP PMID:31359042; IBA

Identifier: GO:0140040
Parent terms: is a mitochondrial RNA processing
